Organism: Homo sapiens
Source: ChEA3 tissue library, urinary
Content: genes co-expressed with the factor in samples of this tissue

Co-expressed genes (300):
VASN, GADD45B, C11orf96, DUSP1, NR4A1, ZFP36, RHOB, BCL3, NUCB1, PER1, UBXN6, TAMALIN, FCGRT, SOD3, SLC25A25, NR1H2, GLIS2, TNFSF12, CASKIN2, METRNL, SEMA3B, OAF, SLC2A4RG, TMEM204, CSRNP1,
C8orf82, HPN, PARP10, TNS2, C1QTNF5, CYS1, CTSF, RAB11B, A4GALT, AMN, JUND, EVA1B, EXOC3L2, NPEPL1, IL17RC, NHERF2, IGFBP4, ABTB1, ZDHHC1, JUNB, CISH, PPP1R16A, VEGFB, GPRC5C, LRRC75B,
NRXN2, DPP7, HLA-E, TOLLIP, WDR13, FN3K, MFSD12, TRIM8, MIDN, CSDC2, CST3, SIGIRR, TOM1, APOE, RAB11FIP3, SDF4, LTBP3, CDKN1C, SLC66A2, TPGS1, BIN1, MAFK, VWA1, MIR1199, GSDMD,
CX3CL1, GPR108, NOXA1, PCSK1N, CDHR5, CUEDC1, DNAJB2, RARA, PDZK1IP1, MAP1LC3A, IMPA2, SLC45A1, ERF, RNH1, SLC43A2, PHF1, SLC67A1, SLC22A17, ZNF358, TSPAN9, C4A, RP11-736N17.9, CEBPB, GHDC, TMEM176A,
RAMP3, ZNF513, GAA, KCNAB2, IER2, PBXIP1, CADM4, SPSB3, CTSA, BCAM, SPHK2, RUSF1, SELENOO, CBX7, ZNF467, IER5L, EMX1, STPG3, RASD1, CTDSP1, LLGL2, PIGQ, CNPPD1, ACADVL, NAGLU,
ROGDI, ECH1, RP5-1187M17.10, PITPNM2, PTGER1, VPS28, SERPINF2, PTGDS, ALDH4A1, PTH1R, FXYD2, GTPBP6, OBSL1, PRSS8, TOB2, RTKN, SLC25A6, NOP53, MT-ND3, PRR5, PALM, AC009014.3, FGFR4, CXCL14, DUSP23,
SCRN2, ESPN, RAB3IL1, FAM20C, KIF12, RHBDD2, ESRRA, OGDH, ADAMTSL2, PFN3, CLCN7, CTSD, FAAH, SMPD1, CDIPT, GRINA, ARSA, HSD17B14, TUSC1, ATP6V0C, TEKTIP1, SH3TC1, MACROD1, GLTPD2, DMTN,
BSG, SMTNL2, SLC39A4, CLEC3B, LRP10, ANPEP, TRPV4, PIM3, ARHGAP4, SLC38A10, FKBP2, TMEM37, ANTKMT, ACADS, OGDHL, PEPD, CDH16, NAPA, INAFM1, SLC22A11, NAB2, CRIP2, VPS37D, RILP, LIME1,
ARL8A, CCDC92, RGL3, SLC39A5, CRB3, LHPP, CYBA, SLC39A13, D2HGDH, BAIAP2, NAPSA, EPS8L2, DNAJC4, WBP1, ALKBH7, C4B, CDK2AP2, RENBP, CRELD1, TSPAN1, HAAO, RETREG2, IGSF8, COL18A1, PGAP6,
RASSF7, OXER1, SUSD2, PGAP3, ECHDC3, SMIM24, CLSTN3, SERTAD3, SLC25A42, SLC5A2, SOCS3, SLC34A3, NAXD, AQP1, TCN2, WBP2, RASSF4, AC255361.1, ACSM2A, CES2, SPATA2L, ZSCAN18, TP53I13, SNTA1, TRIB1,
CLDN3, SAPCD2P3, ADGRG1, ACP5, RTL8C, SLC22A12, NFE2L1, HABP4, NINJ1, ACSM2B, UNC5CL, HDHD3, DECR2, CRAT, PRODH2, CRY2, NFKBIA, CNDP2, POR, PPP1R12C, PLPP3, CAMSAP3, TLE5, FLOT1, SERTAD1,
BCAR1, ZER1, ACBD4, CYP27A1, HACL2, TST, PNKD, AQP7, PROC, GGT1, PLD3, FAM222A, FTL, RING1, HNF1A, ARAF, PRR35, EGR1, AUH, BCL2L10, FOLR1, FOSB, CCS, TMEM150A, GNPTG

Transcription factor: CEBPD (CCAAT enhancer binding protein delta)
